# Malignant lymphoma, stem cell type

Organism: Homo sapiens
Source: DisGeNET, all sources
Class: Neoplastic Process

Score below 0.1, mostly text-mined (6):
MMP2, MMP9, NOTCH1, VEGFA, ABCG2, HEY1

UMLS: C0431132
